# cleavage furrow (GO:0032154)

Organism: Homo sapiens
Source: miEAA, GO Annotations indirect mature

microRNAs (828):
hsa-let-7a-5p, hsa-let-7b-5p, hsa-let-7c-3p, hsa-let-7c-5p, hsa-let-7d-5p, hsa-let-7e-5p, hsa-let-7f-5p, hsa-let-7g-5p, hsa-let-7i-5p, hsa-miR-1-3p, hsa-miR-100-5p, hsa-miR-101-3p, hsa-miR-103a-3p, hsa-miR-106a-3p, hsa-miR-106a-5p, hsa-miR-106b-3p, hsa-miR-106b-5p, hsa-miR-107, hsa-miR-10a-5p, hsa-miR-10b-5p, hsa-miR-1183, hsa-miR-1193, hsa-miR-1206, hsa-miR-122-5p, hsa-miR-1227-5p,
hsa-miR-1228-3p, hsa-miR-122b-5p, hsa-miR-1233-5p, hsa-miR-1236-3p, hsa-miR-1237-5p, hsa-miR-1238-3p, hsa-miR-124-3p, hsa-miR-1245b-5p, hsa-miR-1247-3p, hsa-miR-1250-3p, hsa-miR-1252-3p, hsa-miR-125a-3p, hsa-miR-125b-5p, hsa-miR-1266-3p, hsa-miR-1267, hsa-miR-1272, hsa-miR-1273h-5p, hsa-miR-1275, hsa-miR-1277-5p, hsa-miR-128-1-5p, hsa-miR-128-2-5p, hsa-miR-128-3p, hsa-miR-1283, hsa-miR-1284, hsa-miR-1292-3p,
hsa-miR-1292-5p, hsa-miR-1294, hsa-miR-1296-5p, hsa-miR-1298-3p, hsa-miR-1301-3p, hsa-miR-1304-3p, hsa-miR-1305, hsa-miR-130a-3p, hsa-miR-130b-3p, hsa-miR-132-3p, hsa-miR-1321, hsa-miR-133a-5p, hsa-miR-133b, hsa-miR-136-3p, hsa-miR-138-5p, hsa-miR-139-5p, hsa-miR-140-3p, hsa-miR-140-5p, hsa-miR-141-5p, hsa-miR-142-3p, hsa-miR-142-5p, hsa-miR-143-5p, hsa-miR-144-3p, hsa-miR-145-5p, hsa-miR-146a-3p,
hsa-miR-146a-5p, hsa-miR-146b-5p, hsa-miR-1470, hsa-miR-149-3p, hsa-miR-149-5p, hsa-miR-150-5p, hsa-miR-151a-5p, hsa-miR-152-5p, hsa-miR-153-5p, hsa-miR-1538, hsa-miR-155-5p, hsa-miR-15a-5p, hsa-miR-15b-3p, hsa-miR-15b-5p, hsa-miR-16-1-3p, hsa-miR-16-5p, hsa-miR-17-5p, hsa-miR-181a-2-3p, hsa-miR-181a-5p, hsa-miR-181b-5p, hsa-miR-181c-5p, hsa-miR-181d-5p, hsa-miR-182-3p, hsa-miR-1827, hsa-miR-183-3p,
hsa-miR-183-5p, hsa-miR-185-5p, hsa-miR-186-3p, hsa-miR-186-5p, hsa-miR-18a-3p, hsa-miR-18a-5p, hsa-miR-18b-5p, hsa-miR-1908-5p, hsa-miR-190a-3p, hsa-miR-190a-5p, hsa-miR-190b-5p, hsa-miR-1910-3p, hsa-miR-1914-5p, hsa-miR-1915-3p, hsa-miR-192-5p, hsa-miR-193b-3p, hsa-miR-194-3p, hsa-miR-195-5p, hsa-miR-196a-5p, hsa-miR-196b-5p, hsa-miR-197-3p, hsa-miR-1976, hsa-miR-19a-3p, hsa-miR-19b-3p, hsa-miR-200a-3p,
hsa-miR-200b-3p, hsa-miR-200b-5p, hsa-miR-200c-3p, hsa-miR-202-5p, hsa-miR-204-5p, hsa-miR-205-3p, hsa-miR-2053, hsa-miR-2054, hsa-miR-206, hsa-miR-208a-5p, hsa-miR-208b-5p, hsa-miR-20a-5p, hsa-miR-20b-3p, hsa-miR-20b-5p, hsa-miR-21-5p, hsa-miR-211-5p, hsa-miR-2110, hsa-miR-2114-5p, hsa-miR-2115-3p, hsa-miR-2116-5p, hsa-miR-215-3p, hsa-miR-215-5p, hsa-miR-218-2-3p, hsa-miR-218-5p, hsa-miR-219a-2-3p,
hsa-miR-219b-3p, hsa-miR-22-5p, hsa-miR-221-3p, hsa-miR-223-3p, hsa-miR-223-5p, hsa-miR-2276-5p, hsa-miR-2278, hsa-miR-23a-3p, hsa-miR-24-1-5p, hsa-miR-24-2-5p, hsa-miR-24-3p, hsa-miR-2467-3p, hsa-miR-25-3p, hsa-miR-25-5p, hsa-miR-2682-5p, hsa-miR-26a-1-3p, hsa-miR-26a-2-3p, hsa-miR-26a-5p, hsa-miR-26b-5p, hsa-miR-27a-3p, hsa-miR-27b-5p, hsa-miR-299-5p, hsa-miR-29b-2-5p, hsa-miR-29b-3p, hsa-miR-301a-3p,
hsa-miR-301b-3p, hsa-miR-302a-3p, hsa-miR-302b-3p, hsa-miR-302c-3p, hsa-miR-302c-5p, hsa-miR-302d-3p, hsa-miR-302e, hsa-miR-302f, hsa-miR-3074-3p, hsa-miR-3074-5p, hsa-miR-30a-5p, hsa-miR-30b-3p, hsa-miR-30c-1-3p, hsa-miR-30c-2-3p, hsa-miR-30c-5p, hsa-miR-31-3p, hsa-miR-31-5p, hsa-miR-3116, hsa-miR-3117-3p, hsa-miR-3119, hsa-miR-3120-3p, hsa-miR-3120-5p, hsa-miR-3121-3p, hsa-miR-3121-5p, hsa-miR-3122,
hsa-miR-3123, hsa-miR-3124-3p, hsa-miR-3125, hsa-miR-3135b, hsa-miR-3136-3p, hsa-miR-3137, hsa-miR-3141, hsa-miR-3142, hsa-miR-3144-3p, hsa-miR-3148, hsa-miR-3150a-3p, hsa-miR-3152-5p, hsa-miR-3155a, hsa-miR-3155b, hsa-miR-3157-5p, hsa-miR-3163, hsa-miR-3175, hsa-miR-3176, hsa-miR-3180, hsa-miR-3180-3p, hsa-miR-3183, hsa-miR-3185, hsa-miR-3187-3p, hsa-miR-3190-3p, hsa-miR-3194-3p,
hsa-miR-3196, hsa-miR-3199, hsa-miR-32-5p, hsa-miR-3202, hsa-miR-320a-3p, hsa-miR-320c, hsa-miR-324-3p, hsa-miR-324-5p, hsa-miR-331-3p, hsa-miR-331-5p, hsa-miR-335-5p, hsa-miR-337-3p, hsa-miR-338-3p, hsa-miR-339-5p, hsa-miR-33a-5p, hsa-miR-340-5p, hsa-miR-342-3p, hsa-miR-342-5p, hsa-miR-34a-5p, hsa-miR-34b-3p, hsa-miR-34b-5p, hsa-miR-34c-5p, hsa-miR-3529-5p, hsa-miR-3609, hsa-miR-3612,
hsa-miR-3613-3p, hsa-miR-3613-5p, hsa-miR-3614-3p, hsa-miR-3614-5p, hsa-miR-3615, hsa-miR-3616-5p, hsa-miR-3617-5p, hsa-miR-3620-3p, hsa-miR-363-3p, hsa-miR-363-5p, hsa-miR-3646, hsa-miR-3650, hsa-miR-3651, hsa-miR-3652, hsa-miR-3657, hsa-miR-3658, hsa-miR-365a-3p, hsa-miR-365a-5p, hsa-miR-365b-5p, hsa-miR-3662, hsa-miR-3666, hsa-miR-367-3p, hsa-miR-367-5p, hsa-miR-3675-3p, hsa-miR-3675-5p,
hsa-miR-3678-3p, hsa-miR-3682-3p, hsa-miR-3688-5p, hsa-miR-3689a-3p, hsa-miR-3689b-3p, hsa-miR-3689c, hsa-miR-369-3p, hsa-miR-370-5p, hsa-miR-371a-5p, hsa-miR-371b-5p, hsa-miR-372-3p, hsa-miR-372-5p, hsa-miR-373-3p, hsa-miR-373-5p, hsa-miR-374a-3p, hsa-miR-374c-5p, hsa-miR-375-3p, hsa-miR-376c-3p, hsa-miR-377-5p, hsa-miR-378a-5p, hsa-miR-379-5p, hsa-miR-382-3p, hsa-miR-3913-5p, hsa-miR-3915, hsa-miR-3916,
hsa-miR-3922-3p, hsa-miR-3922-5p, hsa-miR-3925-3p, hsa-miR-3925-5p, hsa-miR-3927-3p, hsa-miR-3928-3p, hsa-miR-3929, hsa-miR-3934-5p, hsa-miR-3936, hsa-miR-3941, hsa-miR-3974, hsa-miR-3976, hsa-miR-421, hsa-miR-424-5p, hsa-miR-425-3p, hsa-miR-4251, hsa-miR-4252, hsa-miR-4255, hsa-miR-4257, hsa-miR-4258, hsa-miR-4259, hsa-miR-4260, hsa-miR-4262, hsa-miR-4264, hsa-miR-4267,
hsa-miR-4271, hsa-miR-4273, hsa-miR-4276, hsa-miR-4279, hsa-miR-4282, hsa-miR-4284, hsa-miR-4287, hsa-miR-4289, hsa-miR-4293, hsa-miR-4295, hsa-miR-4299, hsa-miR-4306, hsa-miR-4307, hsa-miR-431-5p, hsa-miR-4310, hsa-miR-4316, hsa-miR-432-3p, hsa-miR-432-5p, hsa-miR-4326, hsa-miR-4328, hsa-miR-4329, hsa-miR-4421, hsa-miR-4423-3p, hsa-miR-4428, hsa-miR-4430,
hsa-miR-4432, hsa-miR-4437, hsa-miR-4438, hsa-miR-4446-3p, hsa-miR-4446-5p, hsa-miR-4451, hsa-miR-4452, hsa-miR-4453, hsa-miR-4456, hsa-miR-4458, hsa-miR-4468, hsa-miR-4469, hsa-miR-4476, hsa-miR-4477a, hsa-miR-4478, hsa-miR-448, hsa-miR-4480, hsa-miR-4481, hsa-miR-4487, hsa-miR-4488, hsa-miR-4489, hsa-miR-4491, hsa-miR-4496, hsa-miR-449a, hsa-miR-449b-5p,
hsa-miR-449c-5p, hsa-miR-4500, hsa-miR-4503, hsa-miR-4505, hsa-miR-450a-1-3p, hsa-miR-450a-2-3p, hsa-miR-4517, hsa-miR-4519, hsa-miR-451b, hsa-miR-452-3p, hsa-miR-4520-2-3p, hsa-miR-4520-3p, hsa-miR-4524a-3p, hsa-miR-4525, hsa-miR-4529-5p, hsa-miR-4533, hsa-miR-4537, hsa-miR-4538, hsa-miR-454-3p, hsa-miR-455-3p, hsa-miR-4639-3p, hsa-miR-4640-5p, hsa-miR-4643, hsa-miR-4644, hsa-miR-4649-3p,
hsa-miR-4649-5p, hsa-miR-4650-3p, hsa-miR-4651, hsa-miR-4652-5p, hsa-miR-4657, hsa-miR-466, hsa-miR-4662a-3p, hsa-miR-4662a-5p, hsa-miR-4663, hsa-miR-4664-5p, hsa-miR-4665-5p, hsa-miR-4667-3p, hsa-miR-4669, hsa-miR-4672, hsa-miR-4674, hsa-miR-4675, hsa-miR-4677-3p, hsa-miR-4677-5p, hsa-miR-4680-5p, hsa-miR-4684-3p, hsa-miR-4684-5p, hsa-miR-4685-3p, hsa-miR-4687-3p, hsa-miR-4688, hsa-miR-4691-3p,
hsa-miR-4691-5p, hsa-miR-4695-3p, hsa-miR-4695-5p, hsa-miR-4696, hsa-miR-4697-5p, hsa-miR-4706, hsa-miR-4708-3p, hsa-miR-4715-5p, hsa-miR-4717-3p, hsa-miR-4718, hsa-miR-4719, hsa-miR-4721, hsa-miR-4722-3p, hsa-miR-4722-5p, hsa-miR-4723-3p, hsa-miR-4723-5p, hsa-miR-4725-3p, hsa-miR-4725-5p, hsa-miR-4726-3p, hsa-miR-4726-5p, hsa-miR-4728-5p, hsa-miR-4729, hsa-miR-4731-5p, hsa-miR-4735-3p, hsa-miR-4739,
hsa-miR-4741, hsa-miR-4745-3p, hsa-miR-4745-5p, hsa-miR-4746-3p, hsa-miR-4747-5p, hsa-miR-4749-5p, hsa-miR-4753-5p, hsa-miR-4755-5p, hsa-miR-4756-5p, hsa-miR-4764-3p, hsa-miR-4766-5p, hsa-miR-4768-3p, hsa-miR-4768-5p, hsa-miR-4772-3p, hsa-miR-4773, hsa-miR-4775, hsa-miR-4777-3p, hsa-miR-4779, hsa-miR-4783-5p, hsa-miR-4786-5p, hsa-miR-4787-5p, hsa-miR-4789-3p, hsa-miR-4789-5p, hsa-miR-4790-3p, hsa-miR-4795-3p,
hsa-miR-4795-5p, hsa-miR-4796-3p, hsa-miR-4797-3p, hsa-miR-483-3p, hsa-miR-483-5p, hsa-miR-484, hsa-miR-485-5p, hsa-miR-486-3p, hsa-miR-486-5p, hsa-miR-488-3p, hsa-miR-489-5p, hsa-miR-490-3p, hsa-miR-490-5p, hsa-miR-493-3p, hsa-miR-493-5p, hsa-miR-494-3p, hsa-miR-496, hsa-miR-497-5p, hsa-miR-498-5p, hsa-miR-499a-3p, hsa-miR-5001-3p, hsa-miR-5006-3p, hsa-miR-5008-5p, hsa-miR-500a-3p, hsa-miR-500b-3p,
hsa-miR-501-5p, hsa-miR-5010-5p, hsa-miR-5011-5p, hsa-miR-504-3p, hsa-miR-504-5p, hsa-miR-5047, hsa-miR-505-3p, hsa-miR-5089-3p, hsa-miR-5089-5p, hsa-miR-5094, hsa-miR-510-5p, hsa-miR-511-3p, hsa-miR-512-3p, hsa-miR-513b-3p, hsa-miR-513b-5p, hsa-miR-5186, hsa-miR-518a-5p, hsa-miR-5190, hsa-miR-5192, hsa-miR-5193, hsa-miR-5195-3p, hsa-miR-5196-3p, hsa-miR-5196-5p, hsa-miR-519a-3p, hsa-miR-519b-3p,
hsa-miR-519c-3p, hsa-miR-519d-3p, hsa-miR-520a-3p, hsa-miR-520b-3p, hsa-miR-520c-3p, hsa-miR-520d-3p, hsa-miR-520d-5p, hsa-miR-520e-3p, hsa-miR-520g-3p, hsa-miR-520h, hsa-miR-524-5p, hsa-miR-526b-3p, hsa-miR-526b-5p, hsa-miR-527, hsa-miR-539-5p, hsa-miR-541-3p, hsa-miR-542-3p, hsa-miR-548ac, hsa-miR-548ae-3p, hsa-miR-548ah-3p, hsa-miR-548ah-5p, hsa-miR-548aj-3p, hsa-miR-548am-3p, hsa-miR-548aq-3p, hsa-miR-548as-3p,
hsa-miR-548aw, hsa-miR-548az-5p, hsa-miR-548bb-3p, hsa-miR-548d-3p, hsa-miR-548g-3p, hsa-miR-548h-3p, hsa-miR-548j-3p, hsa-miR-548n, hsa-miR-548q, hsa-miR-548t-5p, hsa-miR-548v, hsa-miR-548x-3p, hsa-miR-548z, hsa-miR-552-5p, hsa-miR-556-5p, hsa-miR-5572, hsa-miR-5580-3p, hsa-miR-5581-3p, hsa-miR-5582-3p, hsa-miR-5583-3p, hsa-miR-5588-3p, hsa-miR-5589-5p, hsa-miR-5590-3p, hsa-miR-564, hsa-miR-568,
hsa-miR-5680, hsa-miR-5683, hsa-miR-5689, hsa-miR-5690, hsa-miR-5691, hsa-miR-5692a, hsa-miR-5693, hsa-miR-5698, hsa-miR-5699-3p, hsa-miR-570-3p, hsa-miR-571, hsa-miR-573, hsa-miR-576-3p, hsa-miR-577, hsa-miR-5787, hsa-miR-583, hsa-miR-584-5p, hsa-miR-587, hsa-miR-589-3p, hsa-miR-589-5p, hsa-miR-590-3p, hsa-miR-591, hsa-miR-592, hsa-miR-593-3p, hsa-miR-595,
hsa-miR-597-3p, hsa-miR-597-5p, hsa-miR-604, hsa-miR-607, hsa-miR-6072, hsa-miR-6074, hsa-miR-6077, hsa-miR-608, hsa-miR-6083, hsa-miR-6085, hsa-miR-6086, hsa-miR-6089, hsa-miR-6124, hsa-miR-613, hsa-miR-6131, hsa-miR-615-3p, hsa-miR-616-5p, hsa-miR-618, hsa-miR-619-5p, hsa-miR-623, hsa-miR-625-5p, hsa-miR-627-3p, hsa-miR-629-5p, hsa-miR-641, hsa-miR-642a-5p,
hsa-miR-647, hsa-miR-6499-3p, hsa-miR-650, hsa-miR-6500-3p, hsa-miR-6501-3p, hsa-miR-6504-3p, hsa-miR-6505-5p, hsa-miR-6506-5p, hsa-miR-6507-5p, hsa-miR-6508-3p, hsa-miR-6509-5p, hsa-miR-6511a-5p, hsa-miR-6513-3p, hsa-miR-6513-5p, hsa-miR-6515-3p, hsa-miR-6516-3p, hsa-miR-6516-5p, hsa-miR-652-3p, hsa-miR-654-5p, hsa-miR-655-3p, hsa-miR-655-5p, hsa-miR-661, hsa-miR-663a, hsa-miR-664a-3p, hsa-miR-665,
hsa-miR-670-3p, hsa-miR-671-5p, hsa-miR-6717-5p, hsa-miR-6719-3p, hsa-miR-6721-5p, hsa-miR-6727-3p, hsa-miR-6729-5p, hsa-miR-6731-5p, hsa-miR-6732-3p, hsa-miR-6733-3p, hsa-miR-6735-3p, hsa-miR-6736-3p, hsa-miR-6737-5p, hsa-miR-6739-3p, hsa-miR-6742-5p, hsa-miR-6743-5p, hsa-miR-6745, hsa-miR-6746-5p, hsa-miR-6747-3p, hsa-miR-6747-5p, hsa-miR-6749-3p, hsa-miR-6751-5p, hsa-miR-6752-5p, hsa-miR-6756-5p, hsa-miR-6757-3p,
hsa-miR-6760-5p, hsa-miR-6762-3p, hsa-miR-6762-5p, hsa-miR-6763-5p, hsa-miR-6764-5p, hsa-miR-6766-5p, hsa-miR-6768-3p, hsa-miR-6768-5p, hsa-miR-6769a-5p, hsa-miR-6769b-3p, hsa-miR-6769b-5p, hsa-miR-6771-3p, hsa-miR-6771-5p, hsa-miR-6773-3p, hsa-miR-6776-5p, hsa-miR-6777-3p, hsa-miR-6777-5p, hsa-miR-6778-3p, hsa-miR-6778-5p, hsa-miR-6779-5p, hsa-miR-6780a-5p, hsa-miR-6780b-5p, hsa-miR-6783-5p, hsa-miR-6785-5p, hsa-miR-6787-3p,
hsa-miR-6787-5p, hsa-miR-6788-5p, hsa-miR-6789-3p, hsa-miR-6790-3p, hsa-miR-6791-3p, hsa-miR-6792-3p, hsa-miR-6799-5p, hsa-miR-6800-3p, hsa-miR-6801-3p, hsa-miR-6801-5p, hsa-miR-6802-3p, hsa-miR-6803-5p, hsa-miR-6805-3p, hsa-miR-6807-5p, hsa-miR-6808-3p, hsa-miR-6808-5p, hsa-miR-6809-5p, hsa-miR-6810-3p, hsa-miR-6810-5p, hsa-miR-6812-5p, hsa-miR-6813-5p, hsa-miR-6814-5p, hsa-miR-6816-3p, hsa-miR-6816-5p, hsa-miR-6818-3p,
hsa-miR-6818-5p, hsa-miR-6819-5p, hsa-miR-6821-3p, hsa-miR-6821-5p, hsa-miR-6825-5p, hsa-miR-6829-3p, hsa-miR-6831-5p, hsa-miR-6832-3p, hsa-miR-6833-3p, hsa-miR-6833-5p, hsa-miR-6836-3p, hsa-miR-6838-5p, hsa-miR-6839-3p, hsa-miR-6840-3p, hsa-miR-6842-3p, hsa-miR-6842-5p, hsa-miR-6845-3p, hsa-miR-6845-5p, hsa-miR-6846-5p, hsa-miR-6847-5p, hsa-miR-6848-5p, hsa-miR-6849-3p, hsa-miR-6853-3p, hsa-miR-6857-5p, hsa-miR-6859-5p,
hsa-miR-6861-5p, hsa-miR-6865-3p, hsa-miR-6867-5p, hsa-miR-6870-5p, hsa-miR-6871-5p, hsa-miR-6872-3p, hsa-miR-6873-3p, hsa-miR-6876-5p, hsa-miR-6877-5p, hsa-miR-6879-3p, hsa-miR-6880-5p, hsa-miR-6881-5p, hsa-miR-6882-5p, hsa-miR-6883-5p, hsa-miR-6884-5p, hsa-miR-6888-3p, hsa-miR-6889-5p, hsa-miR-6890-3p, hsa-miR-6891-3p, hsa-miR-6892-3p, hsa-miR-6893-5p, hsa-miR-6895-3p, hsa-miR-7-1-3p, hsa-miR-7-2-3p, hsa-miR-7-5p,
hsa-miR-7106-5p, hsa-miR-7109-3p, hsa-miR-7109-5p, hsa-miR-7110-3p, hsa-miR-7110-5p, hsa-miR-7111-5p, hsa-miR-7151-3p, hsa-miR-7152-5p, hsa-miR-7153-5p, hsa-miR-7155-3p, hsa-miR-7156-3p, hsa-miR-7156-5p, hsa-miR-7157-5p, hsa-miR-7158-5p, hsa-miR-7159-3p, hsa-miR-7160-5p, hsa-miR-744-5p, hsa-miR-7515, hsa-miR-758-5p, hsa-miR-759, hsa-miR-764, hsa-miR-769-5p, hsa-miR-7849-3p, hsa-miR-7854-3p, hsa-miR-7973,
hsa-miR-7977, hsa-miR-7978, hsa-miR-8052, hsa-miR-8053, hsa-miR-8057, hsa-miR-8060, hsa-miR-8063, hsa-miR-8069, hsa-miR-8070, hsa-miR-8077, hsa-miR-8085, hsa-miR-8485, hsa-miR-875-5p, hsa-miR-877-3p, hsa-miR-887-5p, hsa-miR-891a-3p, hsa-miR-892a, hsa-miR-9-5p, hsa-miR-92a-2-5p, hsa-miR-92a-3p, hsa-miR-92b-3p, hsa-miR-93-5p, hsa-miR-940, hsa-miR-943, hsa-miR-95-5p,
hsa-miR-96-5p, hsa-miR-98-5p, hsa-miR-99a-5p
